# K63-linked polyubiquitin modification-dependent protein binding

Organism: Drosophila melanogaster
Source: Gene Ontology annotations
Aspect: molecular function
Evidence codes: IBA biological aspect of ancestor; IDA direct assay; IEA electronic annotation

Binding to a protein upon poly-ubiquitination formed by linkages between lysine residues at position 63 in the target protein.

Genes annotated directly (5):
- trbd (trabid): enables, IDA (has input Apc) PMID:18281465
- ref(2)P (refractory to sigma P): enables, IBA
- LUBEL (Linear Ubiquitin E3 ligase): enables, IDA PMID:27702987; IBA
- Vps13D (Vacuolar protein sorting 13D): enables, IDA PMID:29307555
- key (kenny): enables, IEA; IBA

Identifier: GO:0070530
Parent terms: is a polyubiquitin modification-dependent protein binding
